dipyridamole BOSS
Homo sapiens, Enrichr library DSigDB

Set type: genes related to a drug: targets, kinase assay hits, perturbation signatures and literature links
Resource: http://tanlab.ucdenver.edu/DSigDB/DSigDBv1.0/

Genes (62):
- ABCB1 (ATP binding cassette subfamily B member 1)
- ACE (angiotensin I converting enzyme)
- ADA (adenosine deaminase)
- ADORA2B (adenosine A2b receptor)
- ALOX15B (arachidonate 15-lipoxygenase type B)
- APRT (adenine phosphoribosyltransferase)
- ARSA (arylsulfatase A)
- ATAD5 (ATPase family AAA domain containing 5)
- ATM (ATM serine/threonine kinase)
- ATP8A2 (ATPase phospholipid transporting 8A2)
- BRCA1 (BRCA1 DNA repair associated)
- CAD (carbamoyl-phosphate synthetase 2, aspartate transcarbamylase, and dihydroorotase)
- CDT1 (chromatin licensing and DNA replication factor 1)
- CRHBP (corticotropin releasing hormone binding protein)
- CRHR2 (corticotropin releasing hormone receptor 2)
- CYP2C19 (cytochrome P450 family 2 subfamily C member 19)
- CYP2C9 (cytochrome P450 family 2 subfamily C member 9)
- CYP2D6 (cytochrome P450 family 2 subfamily D member 6 (gene/pseudogene))
- CYP3A4 (cytochrome P450 family 3 subfamily A member 4)
- CYREN (cell cycle regulator of NHEJ)
- DDR2 (discoidin domain receptor tyrosine kinase 2)
- DRD1 (dopamine receptor D1)
- DRD2 (dopamine receptor D2)
- EDN1 (endothelin 1)
- EHMT2 (euchromatic histone lysine methyltransferase 2)
- F3 (coagulation factor III, tissue factor)
- F9 (coagulation factor IX)
- GMNN (geminin DNA replication inhibitor)
- GNAI1 (G protein subunit alpha i1)
- HBB (hemoglobin subunit beta)
- HSD17B10 (hydroxysteroid 17-beta dehydrogenase 10)
- HSP90AA1 (heat shock protein 90 alpha family class A member 1)
- HSP90AB1 (heat shock protein 90 alpha family class B member 1)
- IGLL1 (immunoglobulin lambda like polypeptide 1)
- IL6 (interleukin 6)
- INS (insulin)
- KAT2A (lysine acetyltransferase 2A)
- KEAP1 (kelch like ECH associated protein 1)
- MCOLN1 (mucolipin TRP cation channel 1)
- NFE2L2 (NFE2 like bZIP transcription factor 2)
- NOD2 (nucleotide binding oligomerization domain containing 2)
- PDE5A (phosphodiesterase 5A)
- PLAU (plasminogen activator, urokinase)
- PLK1 (polo like kinase 1)
- PRMT1 (protein arginine methyltransferase 1)
- REG3A (regenerating family member 3 alpha)
- RGS12 (regulator of G protein signaling 12)
- RIPK2 (receptor interacting serine/threonine kinase 2)
- SLC29A1 (solute carrier family 29 member 1 (Augustine blood group))
- SLC29A2 (solute carrier family 29 member 2)
- TDP1 (tyrosyl-DNA phosphodiesterase 1)
- THRB (thyroid hormone receptor beta)
- TLR9 (toll like receptor 9)
- TNNC1 (troponin C1, slow skeletal and cardiac type)
- TNNI3 (troponin I3, cardiac type)
- TNNT2 (troponin T2, cardiac type)
- TRHR (thyrotropin releasing hormone receptor)
- TSG101 (tumor susceptibility 101)
- TSHR (thyroid stimulating hormone receptor)
- USP1 (ubiquitin specific peptidase 1)
- VEGFA (vascular endothelial growth factor A)
- WDTC1 (WD and tetratricopeptide repeats 1)
